alopecia
Xenopus tropicalis, Alliance of Genome Resources disease annotations

A hypotrichosis that is characterized by a loss of hair from the head or body.

Identifier: DOID:987
Synonyms: AGA1; alopecia cicatrisata; alopecia cicatrisatas; androgenetic alopecia 1; Baldness; Female Pattern Baldness
Parent terms: is a hypotrichosis; is a Anatomical Pathological Conditions
Child terms with annotated genes: androgenic alopecia (1); mandibulofacial dysostosis with alopecia (1); atrichia with papular lesions (1); T-cell immunodeficiency, congenital alopecia, and nail dystrophy (1); autosomal recessive cerebral arteriopathy with subcortical infarcts and leukoencephalopathy 2 (2); alopecia-mental retardation syndrome (2); frontonasal dysplasia 2 (1); hypotrichosis 7 (1); dermatopathia pigmentosa reticularis (1); hypotrichosis-lymphedema-telangiectasia-renal defect syndrome (1); loose anagen hair syndrome (2); alopecia, neurologic defects, and endocrinopathy syndrome (1); GAPO syndrome (1); Woodhouse-Sakati syndrome (1); IFAP Syndrome (1); Alopecia Congenita Keratosis Palmoplantaris (1); alopecia areata (19)
Evidence codes: IEA electronic annotation

Associated genes (19):
- foxn1 (forkhead box N1): implicated via orthology, IEA based on FOXN1 (Hsa)
- vdr (vitamin D receptor): implicated via orthology, IEA based on VDR (Hsa)
- mhc1-uca (major histocompatibility complex, class 1, UC alpha chain): implicated via orthology, IEA based on HLA-B (Hsa)
- dsg1 (desmoglein 1): implicated via orthology, IEA based on Dsg4 (Rno)
- zpr1 (ZPR1 zinc finger): implicated via orthology, IEA based on ZPR1 (Hsa)
- krt78.4 (keratin 78, gene 4): implicated via orthology, IEA based on Krt71 (Rno)
- trpv3 (transient receptor potential cation channel, subfamily V, member 3): implicated via orthology, IEA based on Trpv3 (Rno)
- prss8 (serine protease 8): implicated via orthology, IEA based on Prss8 (Rno)
- bdnf (brain-derived neurotrophic factor): marker via orthology, IEA based on BDNF (Hsa)
- LOC100495333 (serine protease 27): implicated via orthology, IEA based on Prss8 (Rno)
- odc1 (ornithine decarboxylase 1): implicated via orthology, IEA based on ODC1 (Hsa)
- krt78.2 (keratin 78, gene 2): implicated via orthology, IEA based on Krt71 (Rno)
- srebf1 (sterol regulatory element binding transcription factor 1): implicated via orthology, IEA based on SREBF1 (Hsa)
- tpmt (thiopurine S-methyltransferase): implicated via orthology, IEA based on TPMT (Hsa)
- krt78 (keratin 78, gene 1): implicated via orthology, IEA based on Krt71 (Rno)
- mhc1-uaa (major histocompatibility complex, class I, UA alpha chain): implicated via orthology, IEA based on HLA-B (Hsa)
- cldn1 (claudin 1): implicated via orthology, IEA based on CLDN1 (Hsa)
- igf1 (insulin like growth factor 1): marker via orthology, IEA based on IGF1 (Hsa)
- esr2 (estrogen receptor 2): implicated via orthology, IEA based on ESR2 (Hsa)

Further genes annotated to more specific terms (36):
mx1, ctla4, lss, kdm4b, ptpn22, kdm4c, sox18, mhc2-dab, ahsg, gja1, rbm28, ehmt2, hdac7, kdm4a, alx4, shoc2, cchcr1, hdac1, mhc2-daa, dnmt1, krt17, antxr1, dcaf17, il18, kdm5a,
ar, notch4, ednra, ppp1cb, LOC100496716, mbtps2, hdac2, htra4, lipi, htra1, kdm1a
